# polyprenyldihydroxybenzoate methyltransferase activity

Organism: Gallus gallus
Source: Gene Ontology annotations
Aspect: molecular function
Evidence codes: IBA biological aspect of ancestor; IEA electronic annotation

Catalysis of the reaction: a 3,4-dihydroxy-5-all-trans-polyprenylbenzoate + S-adenosyl-L-methionine = a 3-methoxy,4-hydroxy-5-all-trans-polyprenylbenzoate + S-adenosyl-L-homocysteine + H+.

Genes annotated directly (1):
- COQ3 (coenzyme Q3, methyltransferase): enables, IEA; IBA

Identifier: GO:0010420
Synonyms: 3,4-dihydroxy-5-polyprenylbenzoic acid O-methyltransferase activity
Parent terms: is a S-adenosylmethionine-dependent methyltransferase activity
